# abnormal energy homeostasis

Organism: Mus musculus
Source: Mouse Genome Informatics, Mammalian Phenotype annotations of single-gene genotypes

any anomaly in the process involved in the balance between food intake (energy input) and energy expenditure

Genes whose perturbation gives this phenotype (18):
- Otp (orthopedia homeobox): Otp<M1H>/Otp<+> PMID:29107289
- Negr1 (neuronal growth regulator 1): Negr1<m1H>/Negr1<m1H> PMID:22844493
- Irs2 (insulin receptor substrate 2): Irs2<tm1Mfw>/Irs2<tm1Mfw> PMID:11014193
- Mc3r (melanocortin 3 receptor): Mc3r<tm1Butl>/Mc3r<tm1Butl> PMID:21984834
- Ffar3 (free fatty acid receptor 3): Ffar3<tm1Reh>/Ffar3<tm1Reh> PMID:18931303
- Ubb (ubiquitin B): Ubb<tm1Rrk>/Ubb<tm1Rrk> PMID:18299572
- Hnf1a (HNF1 homeobox A): Hnf1a<tm1Mya>/Hnf1a<tm1Mya> PMID:8598044; Hnf1a<tm2Mya>/Hnf1a<tm2Mya> PMID:8598044
- Nr2c2 (nuclear receptor subfamily 2, group C, member 2): Nr2c2<tm1Amj>/Nr2c2<tm1Amj> PMID:20864514
- Hmga2 (high mobility group AT-hook 2): Hmga2<pg>/Hmga2<pg>; Hmga2<pg>/Hmga2<pg> PMID:14794889
- Smim20 (small integral membrane protein 20): Smim20<em1(IMPC)J>/Smim20<em1(IMPC)J> PMID:38733120; Smim20<em1(IMPC)J>/Smim20<+> PMID:38733120
- Ddi2 (DNA-damage inducible protein 2): Rsc1a1<tm1Koep>/Rsc1a1<tm1Koep> PMID:15601832
- Adipoq (adiponectin, C1Q and collagen domain containing): Adipoq<tm1Ish>/Adipoq<tm1Ish> PMID:23684624
- Arrdc3 (arrestin domain containing 3): Arrdc3<Gt(CSE151)Byg>/Arrdc3<Gt(CSE151)Byg> PMID:21982743
- Sim1 (single-minded family bHLH transcription factor 1): Sim1<tm1.1Az>/Sim1<+> PMID:14982752
- Neu2 (neuraminidase 2): Neu2<em1Kyp>/Neu2<em1Kyp> PMID:35217678
- Sik3 (SIK family kinase 3): Sik3<tm1Htake>/Sik3<tm1Htake> PMID:22662228
- Slc25a25 (solute carrier family 25 (mitochondrial carrier, phosphate carrier), member 25): Slc25a25<tm1.1Kz>/Slc25a25<tm1.1Kz> PMID:21296886
- Foxp2 (forkhead box P2): Foxp2<tm2.2Woen>/Foxp2<+> PMID:19490899

Further genes annotated to more specific terms (285):
2010003K11Rik, Abcg1, Abhd11, Abhd6, Acacb, Acer1, Acot11, Acot13, Adam29, Adcy3, Adgra1, Adig, Adipor1, Adipor2, Adra1b, Aebp1, Agrp, Agtr2, Ahnak, Ahsg, Aida, Ak1, Akap9, Akr1b7, Akt1,
Akt2, Alkal2, Alkbh7, Ank2, Ankrd26, Apoc3, Apol6, Arhgef11, Arid5b, Arv1, Atp5if1, Bbs12, Bcat2, Bco1, Becn2, Bmal1, Bscl2, C1ql4, C1qtnf1, C1qtnf2, C2cd5, C3, Cacna1b, Cacna1g, Camkk2,
Cartpt, Cav1, Cbl, Ccar2, Ccdc198, Ccdc7a, Ccdc92, Cckbr, Ccl2, Ccny, Ceacam2, Cebpa, Cers6, Ces1g, Chchd4, Cidec, Clock, Clstn3, Cnot3, Cnot6l, Cnpy2, Cnr1, Col1a1, Col5a3, Cpe,
Crbn, Creb3, Crebbp, Crtc1, Crtc3, Csf2, Ctf1, Cyp4x1, Cyth3, Dcaf11, Ddit3, Dgat1, Dip2a, Dnajc30, Dusp1, Epm2a, Eprs1, Esr1, Esrra, Fabp2, Fabp5, Fbn1, Ffar4, Fhip2b, Fmo5,
Fndc5, Foxo1, Foxs1, Fto, G0s2, Galp, Gatm, Gcgr, Gdf15, Gdf3, Gfral, Ghsr, Gip, Gm16364, Gpat3, Gpr101, Gpr12, Gpr21, Gpr26, Gpr50, Gpsm1, Gt(ROSA)26Sor, Gyg1, Hadh, Hdc,
Hilpda, hlb349A, hlb52, Hnf4g, Hrh3, Hspa12a, Htr2c, Igf2bp2, Il18, Impact, Inpp5k, Inppl1, Ins2, Irx3, Itprid2, Kcna3, Kcnj11, Kdm3a, Klb, Kmt2d, Lclat1, Lcn2, Leap2, Lep, Lepr,
Letmd1, Lgals12, Lipe, Lncenc1, Lnpep, Lrp3, Lrp6, Lrrc8c, Lta, Lyplal1, Maf1, Mapk13, Mapk8, Mark2, Mark3, Mark4, Mboat4, Mc4r, Mchr1, Mfsd2a, Mir10b, Mir378a, Mirc54, Mmp19, Mogat2,
Mpzl3, Mtm1, Nadk2, Ncoa3, Ncor1, Ncor2, Ndufa1, Nlrp3, Nmur2, Noct, Npbwr1, Npc1l1, Npffr2, Npy1r, Npy2r, Npy5r, Npy6r, Nr1h4, Nsun2, Nucks1, Oma1, Opn3, Or12d17, Or4m1, Osmr,
Pask, Pcsk1, Pde10a, Pik3c2g, Pitx3, Plaat3, Plin1, Plin2, Plin3, Pnlip, Pnliprp1, Pnrc2, Pomc, Pon3, Pou4f3, Ppara, Ppard, Pparg, Ppargc1a, Ppp1r3c, Ppp1r3g, Prcp, Prdx5, Prkab1, Prkab2,
Prkar2b, Prlh, Ptgs2, Ptpn1, Ptpn11, Rad18, Ranbp2, Rapgef3, Rcan2, Rln3, Rmi1, Robo4, Rock2, Saa3, Samd4, Scd1, Scg3, Scn4a, Sdc3, seb, Serpina3c, Serpine1, Sertad2, Sgms2, Sik2,
Sirt1, Sirt3, Slc13a5, Slc25a24, Slc27a5, Slc30a8, Slc38a10, Sln, Slurp1, Snap25, Snord116, Socs2, Socs3, Sra1, Tafa1, Tbc1d1, Tbc1d4, Tchp, Tlr2, Tlr5, Tmem126b, Tmem18, Tnf, Traj18, Trim72,
Trp53inp1, Trpc4ap, Trpv1, Tyk2, Ucp1, Vcp, Wdr13, Xaf1, Zbtb22, Zfp217

Identifier: MP:0005448
Synonyms: abnormal energy balance
Parent terms: is a abnormal homeostasis
Child terms with annotated genes: abnormal energy expenditure (295)
